signaling receptor ligand precursor processing
Canis lupus familiaris, Gene Ontology annotations

The cleavage of a peptide bond in a precursor form of a signaling receptor ligand, resulting in the mature (active) form of the ligand.

Identifier: GO:0140448
Parent terms: is a protein processing
Child terms with annotated genes: peptide hormone processing (24); cytokine precursor processing (2)
Aspect: biological process
Evidence codes: IBA biological aspect of ancestor; IEA electronic annotation

Genes annotated directly (3):
- CSTL1 (cystatin like 1): involved in, IBA; IEA
- ADAM10 (ADAM metallopeptidase domain 10): involved in, IEA
- MEP1A (meprin A subunit alpha): involved in, IBA

Further genes annotated to more specific terms (23):
- ACE (angiotensin I converting enzyme)
- ACE2 (angiotensin converting enzyme 2)
- ANPEP (alanyl aminopeptidase, membrane)
- ATP6AP2 (ATPase H+ transporting accessory protein 2)
- CORIN (corin, serine peptidase)
- CPA3 (carboxypeptidase A3)
- CTSV (cathepsin V)
- ECE1 (endothelin converting enzyme 1)
- ECE2 (endothelin converting enzyme 2)
- ENPEP (glutamyl aminopeptidase)
- FURIN (furin, paired basic amino acid cleaving enzyme)
- P4HB (prolyl 4-hydroxylase subunit beta)
- PCSK1 (proprotein convertase subtilisin/kexin type 1)
- PCSK1N (proprotein convertase subtilisin/kexin type 1 inhibitor)
- PCSK2 (proprotein convertase subtilisin/kexin type 2)
- PCSK4 (proprotein convertase subtilisin/kexin type 4)
- PCSK5 (proprotein convertase subtilisin/kexin type 5)
- PCSK6 (proprotein convertase subtilisin/kexin type 6)
- PRCP (prolylcarboxypeptidase)
- REN (renin)
- SCG5 (secretogranin V)
- SLC30A8 (solute carrier family 30 member 8)
- YIPF5 (Yip1 domain family member 5)
